# SKMEL2

Organism: Homo sapiens
Source: Harmonizome dataset CCLE Cell Line Gene CNV Profiles
Set type: cell line
Association: gene-cell line associations by copy number variation of gene across cell lines
Measurement: copy number variation by microarray

High copy number (280):
PHETA2 SMDT1 AMY2B ACTG1P4 CENPM MIR4766 CCDC134 DESI1 MIR33A RANGAP1 SMIM45 SHISA8 C22orf46P L3MBTL2 PNPLA7 MIR1281 TNFRSF13C ST13 NAGA SEPTIN3 SNU13 XRCC6 NDUFA6 CHADL SREBF2
MEI1 DNAJB7 OGFRP1 RBX1 XPNPEP3 NFAM1 TCF20 MN1 RNU12 ATP5MGL CYB5R3 ARFGAP3 A4GALT POLDIP3 TOB2 PHF5A CSDC2 TEF PMM1 POLR3H ACO2 ZC3H7B PRSS45P IQCE SLC25A17
WBP2NL EP300 RRP7BP POLR2F SOX10 MIR4534 TMEM184B MAFF NDUFA6-DT CYP2D6 CYP2D7 BAIAP2L2 PICK1 SLC16A8 CSNK1E SERHL C22orf23 MIAT CRYBA4 MICALL1 RRP7A SERHL2 COL11A1 RNPC3 TPST2
CRYBB1 PLA2G6 LINC00869 H2BC18 TPBGL ARRB1 MIR326 ALDH3A1 SLC47A2 ALDH3A2 ULK2 SLC47A1 RNF112 OR2AT4 SLCO2B1 GDPD5 SNORD15B SNORD15A KLHL35 RPS3 NBPF6 AKR7A2P1 LINC01160 CEPT1 DRAM2
EPN2-IT1 EPN2-AS1 C1orf162 WDR77 MFAP4 B9D1 MIR1180 MAPK7 CD53 LRIF1 PEX7 VAV3-AS1 WNT2B MIR4256 SLC25A24 SLC16A1 ST7L LRIG2 EEIG2 HENMT1 DENND2D PGBP CHI3L2 CIMAP3 OVGP1
INKA2 INKA2-AS1 DDX20 RAP1A ATP5PB LOC400927 CAPZA1 MOV10 RHOC PPM1J TAFA3 NBPF4 PRMT6 KCNA3 LOC643441 FNDC7 PRPF38B EPN2 CDRT15L2 KCNA10 KCNA2 CYMP PROK1 LAMTOR5 SLC16A4
LOC440600 RBM15 KCNC4 ARHGAP11A TSPAN2 TSHB AKNAD1 CCDC144CP SPATA42 STXBP3 GSTM4 GPSM2 TMEM11 NATD1 TFG WDR47 TAF13 TMEM167B IGLL3P CSF1 MAGI3 NGF NTNG1 USP22 SLC6A17
KCND3 GNAI3 AMIGO1 SYPL2 CYB561D1 ATXN7L2 GPR61 PSMA5 CCDC144NL SCARNA2 CFAP276 ADGRG7 GNAT2 MIR197 VANGL1 CASQ2 NHLH2 DHRS7B GSTM3 EPS8L3 AHCYL1 ALX3 STRIP1 UBL4B SIKE1
SYCP1 CHIAP2 KCNJ18 KCNJ12 ELAPOR1 VAV3 AMPD2 SORT1 MYBPHL SARS1 PSRC1 CELSR2 SPECC1 AKAP10 MAP2K3 SLC22A15 CLCC1 AMY2A CRYBB2P1 CSDE1 NRAS CD101 TRIM45 TTF2 MIR942
MECOM CTTNBP2NL CHIA CD58 ADORA3 MAB21L3 CD2 MIR320B1 SYT6 PHTF1 TRIM33 VTCN1 AMPD1 LRP5L GSTM5 ATP1A1-AS1 ATP1A1 FCGR1BP H2BP1 PTGFRN WDR3 BCAS2 DENND2C MAN1A2 KRTAP9-8
AP4B1 OLFML3 RSBN1 AP4B1-AS1 HIPK1 PTPN22 BCL2L15 DCLRE1B IGSF3 RUMY2 GDAP2 TENT5C TBX15 KRTAP9-3 SPAG17 WARS2 EMBP1 ADAM30 LINC00622 HSD3B2 HAO2 HSD3B1 ZNF697 REG4 NBPF7P
HMGCS2 NOTCH2 HSD3BP4 PHGDH MIR3664

Low copy number (1191):
DAB2, CPM, C16orf82, GPR152, CDK2AP2, TMEM134, RPS6KB2, PTPRCAP, CORO1B, CABP4, CABP2, CARNS1, RAD9A, PPP1CA, CLCF1, TBC1D10C, SSH3, DOC2GP, NUDT8, NDUFV1, ANKRD13D, ACY3, GSTP1, TBX10, ALDH3B2,
C11orf24, MRGPRD, MRGPRF, LRP5, TCIRG1, ALDH3B1, MIR4691, NDUFS8, ENO4, PRLR, KDM2A, GRK2, PC, C11orf86, LRFN4, RCE1, TOP6BL, CST6, GAL3ST3, BANF1, EIF1AD, TSGA10IP, CATSPER1, SF3B2, SART1,
PHF21B, SORL1, AIP, PITPNM1, POLD4, ADCY2, GAL, TESMIN, NUP155, GDNF, SLC4A1, PPP6R3, LOC646719, MGAT5, CHKA, KMT5B, DNAJC21, BRIX1, RAD1, LIFR, MIR3650, EGFLAM-AS4, SYT12, RHOD, RBM14-RBM4,
ZDHHC24, CCS, CCDC87, RBM14, ACTN3, SPTBN2, RBM4, RBM4B, FOSL1, CTSW, CCDC85B, FIBP, DRAP1, C11orf68, AP5B1, RNASEH2C, KAT5, KCNK7, SKP2, MIR580, LMBRD2, RANBP3L, IL7R, CAPSL, KLC2,
CD248, RAB1B, PACS1, TMEM151A, YIF1A, CNIH2, SLC29A2, RIN1, B3GNT1, BRMS1, ZNRD2, ZNRD2-DT, FAM89B, EHBP1L1, SCYL1, RICTOR, ZNF678, MMP7, ABTB2, TMPRSS13, ZFTA, SPINDOC, POLR2G, TMEM179B, TMEM223,
TAF6L, ZBTB3, MAJIN, GPHA2, NAALADL1, SNX15, ARL2-SNX15, SAC3D1, ARL2, BATF2, TM7SF2, ZNHIT2, PLAAT5, CDCA5, VPS51, ZFPL1, CPLANE1, LGALS12, PLAAT4, PLAAT2, RTN3, MARK2, RCOR2, BASP1-AS1, IGHMBP2,
MRPL21, C5orf34, PAIP1, TMEM267, NIM1K, ANXA2R, LOC100132356, HMGCS1, CCL28, LOC153684, LOC648987, MRPS30, WDR70, NIPBL, OXCT1, TTC23L, ZNF883, OSMR, SLC22A25, MED10, UBE2QL1, LINC01018, SLC22A6, SNHG1, CHRM1,
SNORD30, SNORD31, SLC3A2, SNORD22, SNORD25, SNORD27, SNORD26, SNORD29, SNORD28, SLC22A9, MRPL11, NPAS4, PELI3, BBS1, FAM86C1P, CDC42EP2, NEAT1, RXFP3, C1QTNF3, AMACR, TAS2R1, SNORD123, SNHG18, MUS81, SNX32,
AGXT2, NADK2, SLC1A3, MALAT1, LTBP3, MTRR, FASTKD3, CCT5, MARCHF6, CMBL, ANKRD33B, MIR612, SCGB1D1, SCGB1D2, SCGB2A1, AHNAK, INTS5, GANAB, SCGB1A1, EEF1G, TUT1, B3GAT3, C11ORF48, ROM1, CSKMT,
UQCC3, UBXN1, SNORA57, BSCL2, HNRNPUL2, LRRN4CL, GNG3, FTH1, FADS2, MIR1908, BEST1, RAB3IL1, TMEM258, FEN1, MIR611, TTC9C, FADS1, HNRNPUL2-BSCL2, PPP2R5B, CDC42BPG, MRPL49, SYVN1, FAU, CATSPERH, EHD1,
FADS3, CAPN1, ATL3, FYB1, CCDC86, PTGDR2, MS4A10, BASP1, CPT1A, LOC401177, SCGB1D4, C5orf22, ZNF622, NNT, FBXO4, RIMOC1, UGT3A2, SELENOP, ZBTB35, UNC93B1, LAMTOR1, FOLR3, MIR3165, FOLR1, LOC100129216,
PHOX2A, INPPL1, FOLR2, MIR139, MIR4696, LIPT2, STARD10, MIR4692, ATG16L2, ARAP1, MIR4279, MTMR12, FLJ42102, SLC6A19, GOLPH3, SLC6A18, KRTAP5-10, KRTAP5-11, KRTAP5-8, KRTAP5-9, KRTAP5-7, LOC100130987, MIR4457, CLPTM1L, DHCR7,
SLC6A3, NADSYN1, SLC22A10, NAA40, COX8A, LINC02145, TENT4A, SRD5A1, WDR74, STX5, SLC22A8, NXF1, SIPA1, MIR4489, RELA, MIR4690, CFAP90, DPP3, CTSF, TARS1, POLA2, SLC22A20P, CFL1, POLD3, MAP3K11,
UGT3A1, KCNE3, SLC12A7, MIR4635, IRX1, ROPN1L, DAGLA, SLC22A12, SLC22A11, RASGRP2, MEN1, MAP4K2, NRXN2, SLC15A3, TMEM109, TMEM132A, PRPF19, ZP1, MS4A6E, MS4A8, MS4A15, MS4A7, MS4A5, MS4A13, ANKRD30BL,
FLRT1, PMS2, MIR4278, LOC340113, SUB1, RBM33, DROSHA, UCP2, UCP3, DNAJB13, COA4, P4HA3, GHR, MRPL48, CCDC152, LINC01020, RNF121, IL18BP, LOC100133315, CLPB, PDE2A, RNF169, ZFR, MROH5, PURPL,
SDHAP3, MRPL36, NSUN2, PTPN18, IMP4, VMA22, PCNX3, SPCS2, NEU3, MIR4277, PGM2L1, OVOL1, KCTD21, SERPINH1, MOGAT2, KCTD14, LOC100506688, NKD2, OMP, CLNS1A, AAMDC, THAP12, INTS4, GDPD4, MED15P9,
CCDC74B, FRMD8, LINC00301, ATPSCKMT, LOC283214, DPF2, TIGD3, SLC25A45, P2RY6, RELT, FAM168A, WNT11, EGFLAM, MIR4458, MIR4636, LOC442132, MIR192, MIR194-2, PLCXD3, IRX2-DT, LINC01019, APOL4, TRMT112, PPP1R14B, KCNK4,
CATSPERZ, CCDC88B, PRDX5, ESRRA, MIR1237, RPS6KA4, BAD, GPR137, NOL12, GGA1, SH3BP1, CDC42EP1, LGALS2, LGALS1, DAP, SMPD4, MFNG, CARD10, ASRGL1, TMEM138, CYB561A3, VWCE, TKFC, TMEM216, DDB1,
CPSF7, SYT7, LRRC10B, MIR4488, RPLP0P2, MTA2, EML3, MYRF-AS1, MYRF, SF1, PYGM, MS4A14, MS4A12, PRDM9, PLEKHB1, OR5AK2, OR5AK4P, SPATA45, ACMSD, CCNT2, CCNT2-AS1, MAP3K19, NPR3, PPME1, NDUFS6,
CDH9, SLC22A24, OTULINL, LOC100130744, LOC389033, PMCHL1, SPEF2, C2CD3, MIR4637, LRTOMT, ANAPC15, ANKH, NUMA1, OR8H2, OR8I2, OR8J3, OR8K5, OR8H3, CHRDL2, SLC9A3-OT1, MIR4456, EXOC3-AS1, EXOC3, SLC9A3, C6,
MACROD1, LOC340107, LOC440910, POTEE, CCDC74A, GPR148, RAB6D, LINC01120, LINC03124, FAR2P2, TUBA3D, LOC401010, LSP1P3, XRRA1, IRX2, DGAT2, MAP6, B3GNT6, ALG8, NDUFC2-KCTD14, NDUFC2, THRSP, AQP11, POTEF, RSF1,
FAM168B, PLEKHB2, ARHGEF4, AMER3, TSKU, MYO7A, ARHGEF17, P2RY2, EFEMP2, MIR3679, OR5AS1, OR5F1, OR7E5P, OR5L2, OR10AG1, OR5D18, TRIM51, OR5D16, PAAF1, LOC728613, IFT27, LL22NC01-81G9.3, FKBP2, PLCB3, CYTH4,
RAC2, MIR659, MIR658, FCHSD2, CSF2RB, CIMIP4, TST, NCF4, MPST, SSTR3, IL2RB, OOSP2, MS4A3, MS4A6A, ANKRD54, GALR3, PDXP, H1-0, GCAT, CD5, SAXO4, GAB2, FERMT3, TRPT1, NUDT22,
VEGFB, DNAJC4, OR5M1, OR5AP2, OR5AR1, OR9G1, OR9G9, OR9G4, LOC100507600, CXCR4, DARS1, FOXRED2, RAB3GAP1, OR5J2, HS6ST1, EIF3D, EIF3L, FGF10, LRRC14B, RAB6C, ICE1, C1QTNF3-AMACR, TERT, PDCD6, AHRR,
MIR128-1, LPCAT1, IRX4, MIR4784, MZT2A, OTULIN, RAB6A, APLNR, LRRC55, CAPN5, EMSY, OR4C16, OR4A15, OR4A16, TRIM51HP, ATG2A, OR5D13, OR5D14, OR5L1, OR5I1, OR5W2, C9, MS4A2, MRPL16, NARS2,
CTNND2, CD6, INCENP, STIP1, MS4A4A, SPDYC, OR5M10, OR5M11, PRG2, PRG3, OR5T3, OR5T2, MCM6, LCT, MIR3162, OR4D11, OSBP, OR4D9, USP35, PLEKHG4B, SLC43A1, TIMM10, RAB6C-AS1, HCN1, SBF2,
FAM86C2P, CDRT15P3, GUSBP1, OR4C15, P2RX3, SSRP1, CNOT12, DNAH5, GUCY2EP, LRRC32, MIR4458HG, SCGB2A2, TCN1, VPS37C, OPCML, PVALB, OR10V1, C1QTNF6, CBLIF, KCTD17, TMPRSS6, SDHAF2, PLAAT3, OR8U3, OR8J1,
OR8U1, OR8H1, OR8K3, OR5M8, OR5M9, OR5M3, OR5T1, OR8K1, SLC43A3, UBXN4, MPEG1, DTX4, FAM111A, OR5A1, OR5A2, OR5AN1, PATL1, OR4D10, FAM111B, SMTNL1, RTN4RL2, GLYATL1, BTBD18, SELENOH, MED19,
TMX2, CLP1, MIR130A, SERPING1, YPEL4, ZDHHC5, PAK1, CDH6, UVRAG, CCDC90B, ACER3, FAM181B, SNORA70E, DDIAS, CACNG2, OR10V2P, UBE2L6, GLYATL2, GLYAT, ENTHD1, CTNND1, ADAMTS16, RFPL1S, RFPL1, MCF2L,
SDHA, CCDC127, BRD9, SEC14L2, CCDC157, KIAA1656, RNF215, MTFP1, SELENOM, OTUB1, INPP5J, PCF11, RAB30-DT, RAB30, SLC45A2, MIR708, MIR5579, ANKRD42, PRCP, STX3, MIR3653, SNORD125, AP1B1, UQCR10, ASCC2,
MS4A1, SF3A1, OSM, CASTOR1, TBC1D10A, LIF, LARGE1, MTMR3, DEFB108B, ELFN2, PDZD2, PGA5, TRIOBP, ZRANB3, TXN2, ZMAT5, LOC100130899, TMX2-CTNND1, SMTN, SLC35E4, SEC14L4, SDC4P, SEC14L3, SEC14L6, TCN2,
PES1, MIR3200, MORC2-AS1, MORC2, LYPD1, PLA2G3, MIR3928, RNF185, PIK3IP1, DRG1, PATZ1, LIMK2, TUG1, MIR4300, NIPSNAP1, NEFH, RHBDD3, CABP7, HORMAD2, ZFP91, ZFP91-CNTF, CNTF, OR4D6, ADSL, OR6Q1,
OR9I1, OR10W1, OR9Q2, OR10Q1, CEP72, GRAP2, FAR2P1, OR1S1, OR1S2, LOC285692, MIR4492, UPK2, YWHAH-AS1, DUSP18, YWHAH, GAL3ST1, OSBP2, LARGE-AS1, MRTFA, RPL23AP64, FOXR1, ARCN1, THOC5, GAS2L1, RASL10A,
EWSR1, EMID1, DDX6, EED, HIKESHI, CCDC81, AP1B1P1, RFPL2, RFPL3S, RFPL3, RTCB, LPXN, OR5B21, OR5B2, OR5B12, OR5B3, OR5B17, VPS11, HMBS, H2AX, C2CD2L, DPAGT1, HYOU1, SLC37A4, MIR3656,
TRAPPC4, RPS25, CENATAC, ISX, MCHR1, MIR3909, TOM1, SACK1F, LOC283194, MIR4764, MIR3199-1, MIR3199-2, PITPNB, TTC28-AS1, CDH10, OR8U8, MIR548AL, MOCS2, LOC257396, GGT3P, TTC36, TMEM25, PRKCA, XBP1, CCDC117,
HMGXB4, APOL2, TREH, PHLDB1, CXCR5, BCL9L, C22orf31, NLRX1, ABCG4, NHERF4, SLC5A4, HINFP, LOC339666, ZNRF3-AS1, CCDC89, MCM5, RASD2, APOL6, OR9Q1, TANC1, TIMP3, PRSS23, FZD4, OR7E2P, PICALM,
LOC729506, DEPDC5, PISD, MPZL2, CD3E, CD3D, UBE4A, CD3G, ATP5MG, LOC100131626, HSCB, IFT46, GRM5-AS1, NAALAD2, CHORDC1, APOL1, CHEK2, DRC12, FBXO7, C22orf42, CREBZF, TMEM126A, TMEM126B, CTSC, CDH12,
LOC100506368, R3HDM1, TOP3B, PPM1F, CDH18, MPZL3, SCN4B, PACSIN2, TTLL1, TRIM48, TRIM64, FOLH1B, SFI1, TSPO, MIR4490, MYO10, MCAT, BIK, HMOX1, APOL5, MB, THY1, C1QTNF5, RNF26, MFRP,
USP2-AS1, USP2, SLC36A4, LRRC74BNL, P2RX6, VSTM5, MED17, TRIM77, SCN2B, MCAM, SERPIND1, HEPHL1, P2RX6P, SLC7A4, POM121L4P, TMEM135, PARVG, IZUMO1R, PRR14L, IL10RA, ADAMTS12, YPEL1, SYTL2, PIWIL4, PNPLA3,
TTLL12, BPIFC, GRIK1, MTNR1B, RAB38, FAM76B, CEP57, CRKL, SNORA8, SNORA1, SNORA32, SNORA18, MIR1304, SNORA40, TAF1D, SCARNA9, SNORA25, SNORD6, SNORD5, SNAP29, MIR301B, MIR130B, PANX1, LRRC74B, RTL6,
TMEM191A, KDM4D, CWC15, KDM4E, SRSF8, ANKRD49, MRE11, GPR83, HIC2, CBL, JAML, AIFM3, KMT2A, BMPR1B, MZT2B, ANKRD62P1-PARP4P3, SEMA5A, DGCR6L, MIR1286, RTN4R, C11orf97, KLHL22, MGAT4C, SAMM50, ZNRF3,
SLC5A1, VPREB1, JRKL, MIR1260B, CCDC82, CYP4F30P, TRIM29, BKGD, CEP295, THAP7-AS1, EFCAB6-AS1, OAF, LINC00207, LINC00229, TRIO, TRIM49C, ZNF74, KREMEN1, TLCD5, TNRC6B, TBCEL, SC5D, LOC649133, TMEM163, CFC1,
TYR, AMOTL1, RBFOX2, PKDREJ, GTSE1-DT, CDPF1, TRMU, GTSE1, TTC38, SDF2L1, MED15, RABL2B, GBP3, HSFY1P1, THAP7, UBTFL1, LZTR1, POU2F3, SCARF2, EIF4ENIF1, FAT3, RAI14, DEUP1, CECR3, FUT4,
PPARA, TMEM191C, WNT7B, MPPED1, CECR2, ATP6V1E1, LINC00898, PDLIM5, SESN3, PRR34-AS1, PRR34, LINC00899, LOC730668, NOX4, HDHD5-AS1, TMEM121B, NECTIN1, PARVB, LOC284865, LINC00896, MIRLET7A3, MIRLET7B, MIR4763, UPK3A, CCDC83,
JRKL-AS1, RETREG1, MTMR2, TMPRSS4, MIR4762, YDJC, ADA2, MIR3619, NUP50-DT, KIAA0930, MIR1249, SULT4A1, PNPLA5, ZDHHC8, LOC388849, TRMT2A, RANBP1, MIR3618, IL17RA, UBE2L3, CBR3-AS1, CECR7, SMCO4, RIBC2, SMC1B,
PPIL2, SHISAL1, TECTA, ENDOD1, LOC150776, APOL3, HDHD5, MIR1306, TRIP13, GAB4, CCDC116, CERK, MIR100, MIRLET7A2, F13A1, MAPK1, NF2, DGCR8, MIR3201, FXYD6, TUBA3E, ACR, MIRLET7BHG, ARHGAP8, TBC1D28,
NUP50, BACE1-AS, BACE1, CEP164, MIR4493, MAPK8IP2, FXYD2, FXYD6-FXYD2, SIRAL2, TPTEP1, ATXN10, BSX, LOC341056, HSPA8, CRTAM, CLMP, RNF214, GRAMD4, BLID, MIR125B1, SYCE3, KLHDC7B, OR8D4, OR6X1, OR4D5,
OR6T1, ARHGEF12, OR10S1, ARSA, VWA5A, FBLN1, OR8G2P, FOXO3B, ZNF286B, LOC90834, EFCAB6, PI4KAP2, SCO2, JHY, LOC284933, SCUBE1
